# INSRR

Organism: Homo sapiens
Source: Harmonizome dataset Pathway Commons Protein-Protein Interactions
Set type: interacting protein
Association: protein-protein associations from low-throughput or high-throughput protein-protein interaction data
Measurement: association by data aggregation

insulin receptor-related receptor.  (NCBI Entrez Gene Database, 3645)

Genes (8):
- HSP90AB1 (heat shock protein 90 alpha family class B member 1)
- INSR (insulin receptor)
- IRS4 (insulin receptor substrate 4)
- UBC (ubiquitin C)
- KRT27 (keratin 27)
- IRS1 (insulin receptor substrate 1)
- HSP90AA1 (heat shock protein 90 alpha family class A member 1)
- IRS2 (insulin receptor substrate 2)

Link: http://www.ncbi.nlm.nih.gov/gene/3645
